Phenotype: chemical compound accumulation: increased (tetradecanoic acid)
Species: Saccharomyces cerevisiae S288C
Database: Saccharomyces Genome Database phenotype annotations
Parent terms: is a chemical compound accumulation: increased

Genes whose perturbation gives this phenotype (3):
- APQ12 (Apq12p): null, classical genetics, reduced temperature (16°C) PMID:26432634
- BRL1 (Brl1p): conditional, classical genetics, reduced temperature (16°C), similar results with brl1-2 PMID:26432634
- BRR6 (Brr6p): conditional, classical genetics, reduced temperature (16°C) PMID:26432634
